ISX (intestine specific homeobox)
Homo sapiens, ChEA3 tissue library, urinary

Content: genes co-expressed with the factor in samples of this tissue

Co-expressed genes (300):
RP4-666O22.3, USP17L21, AIFM3, SAPCD2P1, ABHD17AP9, HM190170.1, IGLV3-31, KRTAP10-2, OR4C12, CST9LP1, RP11-666A1.7, PPP1R26P5, OR4A6P, MOGAT2, BNIP3P6, RP11-359P18.5, FAM47B, SFXN5, FFAR2, RP11-72M10.7, BSNDP1, C3P1, WFDC9, OR4F6, MINAR2,
COL10A1, OR9S24P, PGPEP1, OR4D8P, OR9P1P, ASGR2, FEM1AP3, PRAMEF22, FAM90A15, OR4C1P, RP11-135M8__A.1, TBC1D3P3, MICOS10-NBL1, SEC63P2, RP11-19N8.6, SPMAP2, BMP8B, OR52E3P, LCN8, TBATA, PLIN5, ADI1, LRTM1, ARHGAP42P3, IKBKB,
ITIH3, MYORG, RPS29P13, HAO1, FCSK, OR3B1P, SUMF1, VWA1, UGT1A9, SLC12A9, OR7A11P, SLC25A47, MEP1A, APOH, NQO2, APOC3, RP11-813B8.1, MIR9-1HG, LLNLF-136C3.1, OR4C48P, GAB4, APOC4-APOC2, NOX5, CREB3L3, ZFHX3,
CLCA1, KIF3B, RP11-20B24.3, RP11-232A1.2, OR1L6, IGHV1-14, RP11-468N14.3, RP4-608O15.3, ITIH1, ANKS4B, UGT2B15, UGT2B4, RP11-404F10.5, RP11-1267H10.3, UGT1A4, DEFA6, AE000659.41, SERPINC1, CNDP1, APOA5, UGT2B10, CECR7, CFHR5, DEFA5, GSTO2,
USP40, UGT2B17, AC004866.3, RP11-170L3.6, FABP5P3, FCRL5, CAPS, BTNL3, RP11-548K12.5, CCBE1, SI, ACAD10, APOA4, VTN, LPA, CTC-360J11.6, ALB, MINDY1, ORM2, CLUHP11, CTB-50L17.14, TAS1R2, TARS2P1, CCDC24, HPR,
SLC43A2, OR4A44P, SUOX, RDH16, OR4K5, AHSG, SLC22A25, CTB-60E11.11, FBXO9, OR1E1, MYO1A, APOA1, HP, PRKAB1, HPX, BOD1P2, ASPA, PCCA, ABC7-42418200C9.1, RP11-536C10.14, LCT, DGLUCY, CATSPER2, TAAR4P, RENBP,
WNT2, SEZ6, UGT2B7, SCART1, ORMDL3, SLC22A9, RP11-321E2.8, CLN5, RP11-228G3.1, NLRP4, ORM1, SLC26A1, F2, RP11-1292F20.1, ALDH2, ERLN, RP11-157E21.2, ENOSF1, AMT, ACOT11, RASA4, SLC2A5, CEACAM4, AQP7, SERPINA11,
APCS, SIGLEC27P, RILPL2, H4C16, SMCO4P1, DUSP29, GSTA6P, MYBPC3, CELF4, TRBJ2-2, RP11-715L17.1, H4C11, FABP1, ECHDC2, CYP2B6, RHBG, MTHFR, CYP3A4, TXNL1P1, AF238380.8, ZMAT5, MAGIX, RP11-174C7.3, SPOPL, PPP1R2C,
IGHJ2, LYRM2, UPB1, CCDC125, C16orf89, ACSF3, UGT1A3, SLC4A9, NIFKP4, HRG, UGT2A3, RP11-684B2.5, ZNHIT1P1, TMEM182, ACADSB, SERPINA7, REXO1L3P, WTIP, RP11-468N14.5, GGT6, PDLIM2, RP11-321E2.2, KCNC4, ZNF471, MROH5,
MAT1A, RP11-432M8.5, RP13-279N23.2, UGT1A1, ZNF333, AICDA, ATP6V1B1, MYLK3, NUGGC, TRIM69, LILRB1, ZNF429, RP5-1121H13.1, FABP3, C4orf50, CTD-2593A12.3, KLHL3, PGBD4, ALDH1L1, CRY2, OR11L1, UGT2B29P, UBTFL8, CTD-2351A8.1, SPATA31B1P,
FAAH, GSTT4, USP17L11, CPN2, ROCK1P1, FAM110D, INMT, OPRK1, OR8B5P, OR6C72P, FBXO44, OR5AZ1P, OR4M1, BSND, AE000660.4, REXO1L1P, OC90, STARD8, ACTR3BP3, FOXB2, PLCH2, MCF2L2, MRPS5, IYD, USP17L9P,
OGDHL, H2BC9, SLC28A2, HECW1, RP11-308D16.2, LIPC, ITIH4, TG, CRP, C12orf60, CRPP1, OR5J1P, FAM186A, ZC3H11D, GUCA2B, MED9, PIGQP1, UNC80, MCF2L, AGXT, TRPM4, PTGIR, ERVW-1, CYP8B1, AIG1
